# queuosine nucleosidase activity

Organism: Bos taurus
Source: Gene Ontology annotations
Aspect: molecular function
Evidence codes: IEA electronic annotation; ISS sequence or structural similarity

Catalysis of the reaction: queuosine 5'-phosphate + H2O = queuine + D-ribose 5-phosphate.

Genes annotated directly (1):
- QNG1 (Q-nucleotide N-glycosylase 1): enables, IEA; ISS

Identifier: GO:0106432
Synonyms: queuosine nucleoside glycosylase; tRNA queuosine nucleoside glycosylase
Parent terms: is a purine nucleosidase activity
